# autosomal recessive nonsyndromic hearing loss 42

Organism: Homo sapiens
Source: GenCC gene-disease validity submissions

Genes (1):
- ILDR1 (immunoglobulin like domain containing receptor 1): strong (autosomal recessive, Labcorp Genetics (formerly Invitae)) PMID:251274 PMID:251288; definitive (autosomal recessive, G2P) PMID:15641023 PMID:21255762; strong (autosomal recessive, PanelApp Australia) PMID:21255762 PMID:22903915

Identifier: MONDO:0012326
